Organism: Mus musculus
Source: Gene Ontology annotations
Aspect: biological process
Evidence codes: IMP mutant phenotype

Genes annotated directly (1):
- Zfp365 (zinc finger protein 365): involved in, IMP PMID:23912123

Further genes annotated to more specific terms (1):
- Dll1 (delta like canonical Notch ligand 1)

GO term: cerebellar molecular layer morphogenesis
The process in which the anatomical structure of the cerebellar molecular layer is generated and organized. The molecular layer is the outermost layer of the cerebellar cortex. It contains the parallel fibers of the granule cells, interneurons such as stellate and basket cells, and the dendrites of the underlying Purkinje cells.
Identifier: GO:0021687
Parent terms: is a anatomical structure morphogenesis; part of cerebellar molecular layer development; part of cerebellar cortex morphogenesis
Child terms with annotated genes: cerebellar molecular layer formation (1)
